TCF19 (Homo sapiens): relations recorded in curated interaction databases

TCF19 interacts with APP (BioGRID) [PMID 21244100, 21832049]; BLZF1 (IntAct/BioGRID) [PMID 32296183]; CEP76 (IntAct/BioGRID) [PMID 32296183]; CHD4 (BioGRID) [PMID 29042441]; CTBP2 (BioGRID) [PMID 30585266]; CUL3 (BioGRID) [PMID 35563538]; DDIT4L (IntAct) [PMID 32296183]; DNAJA3 (IntAct/BioGRID) [PMID 25416956, 31515488]; E2F1 (BIND) [PMID 12808131]; E2F6 (IntAct/BioGRID) [PMID 28514442, 33961781]; GATAD2B (IntAct/BioGRID) [PMID 28514442]; GOLGA2 (IntAct/BioGRID) [PMID 21516116, 25416956, 31515488, 32296183]; H3-4 (BioGRID) [PMID 29042441]; H4C1 (BioGRID) [PMID 29042441]; H4C11 (BioGRID) [PMID 29042441]; H4C12 (BioGRID) [PMID 29042441]; H4C13 (BioGRID) [PMID 29042441]; H4C14 (BioGRID) [PMID 29042441]; H4C15 (BioGRID) [PMID 29042441]; H4C16 (BioGRID) [PMID 29042441]; H4C2 (BioGRID) [PMID 29042441]; H4C3 (BioGRID) [PMID 29042441]; H4C4 (BioGRID) [PMID 29042441]; H4C5 (BioGRID) [PMID 29042441]; H4C6 (BioGRID) [PMID 29042441].
TCF19 interacts with H4C8 (BioGRID) [PMID 29042441]; H4C9 (BioGRID) [PMID 29042441]; HNF4A (BIND) [PMID 14988562]; HOXA1 (IntAct/BioGRID) [PMID 32296183]; HSF2BP (IntAct/BioGRID) [PMID 32296183]; LIN9 (IntAct/BioGRID) [PMID 28514442, 33961781]; LZTR1 (IntAct/BioGRID) [PMID 20211142]; MAX (BIND) [PMID 12808131]; MBD3 (IntAct/BioGRID) [PMID 28514442, 33961781]; MTA1 (IntAct/BioGRID) [PMID 28514442]; MTA2 (IntAct/BioGRID) [PMID 28514442, 33961781]; MTA3 (IntAct/BioGRID) [PMID 28514442, 33961781]; MYC (BIND) [PMID 12808131]; NFKBID (IntAct/BioGRID) [PMID 32296183]; NGFR (BioGRID) [PMID 10485890]; NOXA1 (IntAct/BioGRID) [PMID 32296183]; PDLIM7 (IntAct/BioGRID) [PMID 32296183]; PFDN5 (IntAct/BioGRID) [PMID 32296183]; PRKAB2 (IntAct/BioGRID) [PMID 32296183]; RHOH (IntAct/BioGRID) [PMID 32296183]; TAF1 (BIND) [PMID 12808131]; TRIB3 (IntAct/BioGRID) [PMID 32296183]; UBE3A (IntAct/BioGRID) [PMID 21900206]; ZGPAT (IntAct) [PMID 32296183]; ZNF474 (IntAct/BioGRID) [PMID 32296183].